GO term: follicle-stimulating hormone activity
Species: Xenopus tropicalis
Database: Gene Ontology annotations
Description: The action characteristic of follicle-stimulating hormone (FSH), a gonadotrophic glycoprotein hormone secreted, in mammals, by the anterior pituitary gland. Upon receptor binding, FSH stimulates growth of Graafian follicles in the ovaries in females, and stimulates the epithelium of the seminiferous tubules to increase spermatogenesis.
Identifier: GO:0016913
Synonyms: follicle stimulating hormone activity; follitropin activity; FSH activity
Parent terms: is a hormone activity
Aspect: molecular function
Evidence codes: IBA biological aspect of ancestor

Genes annotated directly (2):
- cga (glycoprotein hormones, alpha polypeptide): enables, IBA
- fshb (follicle stimulating hormone subunit beta): enables, IBA
